riboflavin metabolic process
Canis lupus familiaris, Gene Ontology annotations

The chemical reactions and pathways involving riboflavin (vitamin B2), the precursor for the coenzymes flavin mononucleotide (FMN) and flavin adenine dinucleotide (FAD).

Identifier: GO:0006771
Synonyms: riboflavin metabolism; vitamin B2 metabolic process; vitamin B2 metabolism; vitamin G metabolic process; vitamin G metabolism
Parent terms: is a flavin-containing compound metabolic process
Child terms with annotated genes: riboflavin biosynthetic process (1)
Aspect: biological process
Evidence codes: IEA electronic annotation

Genes annotated directly (1):
- RFK (riboflavin kinase): involved in, IEA
